# apical cortex

Organism: Homo sapiens
Source: Harmonizome dataset COMPARTMENTS Curated Protein Localization Evidence Scores
Set type: cellular component
Association: protein-cellular component associations by integrating evidence from manual literature curation
Measurement: association by literature curation

The region that lies just beneath the plasma membrane on the apical edge of a cell. (Gene Ontology, GO_0045179)

Genes (7):
- MYO5B (myosin VB)
- TCHP (trichoplein keratin filament binding)
- HAMP (hepcidin antimicrobial peptide)
- NLRP5 (NLR family pyrin domain containing 5)
- FABP1 (fatty acid binding protein 1)
- PRKCZ (protein kinase C zeta)
- GM2A (ganglioside GM2 activator)
